# Hyper-IgD syndrome

Organism: Homo sapiens
Source: Enrichr library Rare Diseases GeneRIF ARCHS4 Predictions
Set type: genes associated with a disease
Resource: https://www.ncbi.nlm.nih.gov/gene/about-generif

Genes (200):
ABTB1, TNFRSF1B, AC018755.18, STXBP2, SIRPB2, LRP10, HLA-E, LILRB3, VNN2, HK3, ADAM8, MX2, LILRB1, NADK, NAMPT, EVI2B, LRRC25, P2RY13, BCL3, TGFB1, LILRA5, ARHGAP27, FGL2, APBB1IP, LILRA2,
LCP1, SLC43A2, HLA-B, CDC42SE1, TREML4, DPEP2, TLR2, SECTM1, HCK, ARAP1, C19orf38, PLEKHO2, TREM1, R3HDM4, AOAH, NCF2, TNIP1, SIGLEC9, GMIP, MGAT1, MNDA, ICAM3, HCAR2, JAML, CEACAM3,
TMEM127, CEBPB, PPP1R18, ELF4, DOK3, NCF4, HLA-A, TAP1, CFP, NCF1B, ADGRG3, PILRA, EMILIN2, CHST15, IL10RA, NOD2, SLC11A1, MCL1, SIGLEC5, NFAM1, FCER1G, NCF1, LYN, CD300E, PTAFR,
ITM2B, STK10, FPR1, ADGRE2, CD300LB, AP5B1, CTSS, IL17RA, COTL1, NCF1C, ITGAX, MYO1F, SMAP2, CCR1, HRH2, FMNL1, FERMT3, APOBEC3A, TOM1, SBNO2, CYTH4, TLR4, AQP9, PLAUR, CSF3R,
RPS6KA1, SQOR, SELPLG, IFNGR2, CORO1A, LITAF, LCP2, CSF2RB, CD14, TNFAIP2, CXCR2, HLA-C, EFHD2, GNAI2, ARRB2, CD53, MOB3A, IGSF6, PLEKHO1, IL6R, RIN3, GLT1D1, PRKCD, RHOG, FFAR2,
WAS, LILRB2, STAT6, MMP25, STK40, IRAK3, MXD1, LILRA6, KCNE3, TNFRSF10C, FPR2, LAPTM5, TLR6, LIPN, GPR84, HCLS1, ALOX5, SIRPB1, GBP2, ADGRE5, FGR, RNF149, LGALS9, IRF1, STX11,
EHD1, TLR8, GPSM3, BST1, ATG16L2, PROK2, VASP, PLCB2, CLEC12A, NLRC4, PIK3R5, SIGLEC14, RASSF5, CASP5, ARHGAP30, LSP1, THEMIS2, GLIPR2, NLRP12, CPPED1, SLC15A3, ACSL1, TBXAS1, NINJ1, OSCAR,
RASGRP4, TYMP, FRAT1, C5AR1, SHKBP1, PTPRE, RNF19B, ZDHHC18, CLEC7A, CXCR1, MPEG1, SPI1, TCIRG1, FCN1, MAN2B1, VSIR, IRAK2, PLBD1, MYD88, TYROBP, APOBR, LILRA1, CLEC4E, PLEK, TRIM25
